Organism: Sus scrofa
Source: Gene Ontology annotations
Aspect: biological process
Evidence codes: IEA electronic annotation

Genes annotated directly (2):
- BATF (basic leucine zipper ATF-like transcription factor): involved in, IEA
- SHH (sonic hedgehog signaling molecule): involved in, IEA

Further genes annotated to more specific terms (1):
- SOX4 (SRY-box transcription factor 4)

GO term: lymphoid progenitor cell differentiation
The process in which a precursor cell type acquires the specialized features of a lymphoid progenitor cell. Lymphoid progenitor cells include progenitor cells for any of the lymphoid lineages.
Identifier: GO:0002320
Parent terms: is a hematopoietic progenitor cell differentiation
Child terms with annotated genes: pro-B cell differentiation (1)
